GO term: insulin receptor signaling pathway
Species: Mus musculus
Database: Gene Ontology annotations
Description: The series of molecular signals generated as a consequence of the insulin receptor binding to insulin.
Identifier: GO:0008286
Synonyms: insulin receptor signalling pathway
Parent terms: is a cell surface receptor protein tyrosine kinase signaling pathway; part of cellular response to insulin stimulus
Aspect: biological process
Evidence codes: IBA biological aspect of ancestor; IDA direct assay; IEA electronic annotation; IGI genetic interaction; IMP mutant phenotype; ISO sequence orthology; ISS sequence or structural similarity; TAS traceable author statement

Genes annotated directly (74):
- Pdpk1 (3-phosphoinositide dependent protein kinase 1): involved in, IMP PMID:18347057; IDA PMID:19047061; IBA
- Sos1 (SOS Ras/Rac guanine nucleotide exchange factor 1): involved in, IDA PMID:7829473; IDA PMID:8828504; IEA
- Sos2 (SOS Ras/Rho guanine nucleotide exchange factor 2): involved in, IDA PMID:7829473; IEA
- Mapk3 (mitogen-activated protein kinase 3): involved in, IDA PMID:20889126
- Apc (APC, WNT signaling pathway regulator): involved in, IMP (occurs in colon epithelial cell) PMID:28057765; ISO
- Cav2 (caveolin 2): involved in, IBA; ISO; IEA
- Igf2 (insulin-like growth factor 2): involved in, IMP (causally upstream of positive regulation of glycogen biosynthetic process) PMID:20032056
- Grb2 (growth factor receptor bound protein 2): involved in, IDA PMID:8649419; IDA PMID:8828504; IEA; ISO
- Appl1 (adaptor protein, phosphotyrosine interaction, PH domain and leucine zipper containing 1): involved in, ISS; IBA; IEA; ISO
- Raf1 (Raf1 proto-oncogene, serine/threonine kinase): involved in, IDA PMID:20056832
- Grb10 (growth factor receptor bound protein 10): involved in, IBA; ISO
- Pdk4 (pyruvate dehydrogenase kinase, isoenzyme 4): involved in, IMP PMID:19627255; IBA; ISO
- Rpe65 (retinal pigment epithelium 65): acts upstream of or within, IMP PMID:17272282
- Slc39a14 (solute carrier family 39 (zinc transporter), member 14): acts upstream of, IMP PMID:27703010
- Srebf1 (sterol regulatory element binding transcription factor 1): acts upstream of or within, IDA PMID:17074803
- Gsk3b (glycogen synthase kinase 3 beta): involved in, IDA (occurs in colon epithelial cell) PMID:28057765; IBA
- Ptpn2 (protein tyrosine phosphatase, non-receptor type 2): acts upstream of or within, IMP PMID:15632081
- Map2k1 (mitogen-activated protein kinase kinase 1): involved in, ISO PMID:17264162
- Foxo4 (forkhead box O4): involved in, ISS; IEA; ISO
- Rarres2 (retinoic acid receptor responder (tazarotene induced) 2): involved in, IEA; ISO
- Rhoq (ras homolog family member Q): involved in, IEA; ISO
- Eif4ebp2 (eukaryotic translation initiation factor 4E binding protein 2): acts upstream of or within, IDA PMID:8939971
- Irs1 (insulin receptor substrate 1): acts upstream of or within, IGI with Tsc2 (occurs in fibroblast) PMID:15249583; IGI with Rps6kb1 (occurs in fibroblast) PMID:15249583; IGI with Rps6kb2 (occurs in fibroblast) PMID:15249583; IGI with Akt1 (occurs in fibroblast) PMID:15249583; 2 more | involved in, IMP PMID:33839150; IMP PMID:7526222; IDA PMID:7542745; IMP PMID:8649419; 5 more
- Col6a1 (collagen, type VI, alpha 1): acts upstream of or within, IMP PMID:19114551
- Hras (Hras proto-oncogene, GTPase): involved in, IDA PMID:7829473
- Sik2 (salt inducible kinase 2): acts upstream of or within, IDA PMID:12624099
- Insrr (insulin receptor-related receptor): involved in, IBA
- Ins2 (insulin II): acts upstream of or within, IDA PMID:12805218; ISO | involved in, IMP PMID:20056832; ISO; ISO PMID:29512653
- Stxbp4 (syntaxin binding protein 4): acts upstream of or within, IDA PMID:10394363 | involved in, IBA
- Obp2a (odorant binding protein 2A): acts upstream of or within, IMP PMID:21135134
- C2cd5 (C2 calcium-dependent domain containing 5): involved in, IMP PMID:21907143; IEA; ISO
- Irs4 (insulin receptor substrate 4): involved in, IEA; IBA
- Akt1 (Akt serine/threonine kinase 1): involved in, IMP PMID:11282895; IDA PMID:20889126; IMP PMID:9415393; ISS; 3 more
- Gsk3a (glycogen synthase kinase 3 alpha): involved in, IDA PMID:18285345; IBA
- Slc2a8 (solute carrier family 2, (facilitated glucose transporter), member 8): acts upstream of or within, IDA PMID:10860996
- Irs2 (insulin receptor substrate 2): acts upstream of or within, IMP PMID:12488434; IDA PMID:9813005 | involved in, IDA PMID:7534300; IDA PMID:8649419; IEA; IBA; 1 more
- Eif4ebp1 (eukaryotic translation initiation factor 4E binding protein 1): acts upstream of or within, IDA PMID:7629182
- Zfp106 (zinc finger protein 106): acts upstream of or within, IDA PMID:9507006
- Ptpn1 (protein tyrosine phosphatase, non-receptor type 1): acts upstream of or within, IMP PMID:15632081
- Plcb1 (phospholipase C, beta 1): involved in, TAS PMID:19159640
- Grb14 (growth factor receptor bound protein 14): involved in, IBA; ISO
- Mapk1 (mitogen-activated protein kinase 1): involved in, IDA PMID:20056832
- Hmga1 (high mobility group AT-hook 1): acts upstream of or within, IMP PMID:15924147; IDA PMID:22355763; IGI with Foxo1 PMID:29867121
- Akt3 (Akt serine/threonine kinase 3): involved in, IBA
- Ptpra (protein tyrosine phosphatase receptor type A): acts upstream of or within, IMP PMID:14733908
- Ins1 (insulin I): acts upstream of or within, ISO | involved in, IMP PMID:20056832; ISO; ISO PMID:29512653
- Insr (insulin receptor): acts upstream of or within, IMP PMID:12488434 | involved in, IDA PMID:18838380; IMP (causally upstream of positive regulation of glycogen biosynthetic process) PMID:20032056; IDA PMID:23886629; IDA PMID:35248691; 5 more
- Csrp3 (cysteine and glycine-rich protein 3): acts upstream of or within, IMP PMID:29634311
- Pdk2 (pyruvate dehydrogenase kinase, isoenzyme 2): involved in, IMP PMID:22360721
- Pik3ca (phosphatidylinositol-4,5-bisphosphate 3-kinase catalytic subunit alpha): involved in, IMP PMID:20197055
- Gpld1 (glycosylphosphatidylinositol specific phospholipase D1): involved in, ISS; IBA; ISO
- Blvra (biliverdin reductase A): acts upstream of or within, IMP (occurs in liver) PMID:27738106
- Akt2 (Akt serine/threonine kinase 2): acts upstream of or within, IDA PMID:21148297 | involved in, IBA; IEA; ISO
- Foxc2 (forkhead box C2): involved in, IEA; ISO; ISS PMID:9169153
- Igf1r (insulin-like growth factor I receptor): involved in, IBA; ISO
- Sh2b2 (SH2B adaptor protein 2): acts upstream of or within, IDA PMID:10196204
- Pde3b (phosphodiesterase 3B, cGMP-inhibited): involved in, IDA PMID:10454575
- Sorbs1 (sorbin and SH3 domain containing 1): involved in, IDA PMID:9447983
- Dnai1 (dynein axonemal intermediate chain 1): involved in, IDA (occurs in colon epithelial cell) PMID:28057765
- Smarcc1 (SWI/SNF related BAF chromatin remodeling complex subunit C1): acts upstream of or within, IDA PMID:17074803
- Bcar3 (breast cancer anti-estrogen resistance 3): involved in, ISS; IBA; IEA; ISO
- Shc1 (src homology 2 domain-containing transforming protein C1): involved in, IMP PMID:17264162; IMP PMID:20624962; IBA; ISO
- Srsf3 (serine and arginine-rich splicing factor 3): involved in, TAS PMID:17022104
- Foxo1 (forkhead box O1): acts upstream of or within, IMP PMID:12488434; IGI with Hmga1 PMID:29867121 | involved in, IDA (part of positive regulation of gluconeogenesis) PMID:34914893; IBA
- Bcar1 (breast cancer anti-estrogen resistance 1): involved in, ISS; ISO
- Pik3r1 (phosphoinositide-3-kinase regulatory subunit 1): involved in, IMP PMID:20348926; IDA PMID:7534300; IDA PMID:7542745; ISS; 3 more
- Ndel1 (nudE neurodevelopment protein 1 like 1): involved in, IDA (occurs in colon epithelial cell) PMID:28057765
- Fer (FER tyrosine kinase): involved in, IDA PMID:11006284
- Igf1 (insulin-like growth factor 1): involved in, IEA; ISO
- Mtcl2 (microtubule crosslinking factor 2): involved in, IDA PMID:20813965
- Socs7 (suppressor of cytokine signaling 7): acts upstream of or within, IMP PMID:16127460 | involved in, IBA
- Pik3r2 (phosphoinositide-3-kinase regulatory subunit 2): involved in, IMP PMID:20348926; IBA; IEA
- Phip (pleckstrin homology domain interacting protein): acts upstream of or within, IDA PMID:11018022
- Pik3r3 (phosphoinositide-3-kinase regulatory subunit 3): acts upstream of or within, IDA PMID:7542745 | involved in, IBA; IEA

Genes annotated directly: involved in, IEA (8):
Igfbp1, Irs3, Mup1, Mup11, Mup2, Mup3, Mup4, Mup5

Genes annotated directly: acts upstream of or within, ISO (7):
Blvrb, Cul7, Fbxw8, Mapkap1, Mtor, Rbx1, Rps6kb1

Shown not to apply (1):
- Grb7 (growth factor receptor bound protein 7): involved in, IBA
